# T-Cell Dependent B-Cell Activation

Organism: Homo sapiens
Source: Enrichr library Elsevier Pathway Collection
Set type: genes taking part in a curated pathway
Resource: http://www.transgene.ru/disease-pathways/

Genes (63):
- AICDA (activation induced cytidine deaminase)
- AKT1 (AKT serine/threonine kinase 1)
- BCL10 (BCL10 immune signaling adaptor)
- BLNK (B cell linker)
- BTK (Bruton tyrosine kinase)
- CARD11 (caspase recruitment domain family member 11)
- CCR7 (C-C motif chemokine receptor 7)
- CD22 (CD22 molecule)
- CD40 (CD40 molecule)
- CD40LG (CD40 ligand)
- CD72 (CD72 molecule)
- CD79A (CD79a molecule)
- CD79B (CD79b molecule)
- CREB1 (cAMP responsive element binding protein 1)
- FOS (Fos proto-oncogene, AP-1 transcription factor subunit)
- GRB2 (growth factor receptor bound protein 2)
- IL2 (interleukin 2)
- IL2RA (interleukin 2 receptor subunit alpha)
- IL2RB (interleukin 2 receptor subunit beta)
- IL2RG (interleukin 2 receptor subunit gamma)
- IL4 (interleukin 4)
- IL4R (interleukin 4 receptor)
- IL7 (interleukin 7)
- IL7R (interleukin 7 receptor)
- ITPR1 (inositol 1,4,5-trisphosphate receptor type 1)
- JAK1 (Janus kinase 1)
- JAK3 (Janus kinase 3)
- JUN (Jun proto-oncogene, AP-1 transcription factor subunit)
- LAT (linker for activation of T cells)
- LYN (LYN proto-oncogene, Src family tyrosine kinase)
- MALT1 (MALT1 paracaspase)
- MAP2K1 (mitogen-activated protein kinase kinase 1)
- MAP2K2 (mitogen-activated protein kinase kinase 2)
- MAP2K3 (mitogen-activated protein kinase kinase 3)
- MAP2K7 (mitogen-activated protein kinase kinase 7)
- MAP3K1 (mitogen-activated protein kinase kinase kinase 1)
- MAP3K14 (mitogen-activated protein kinase kinase kinase 14)
- MAP3K7 (mitogen-activated protein kinase kinase kinase 7)
- MAP3K8 (mitogen-activated protein kinase kinase kinase 8)
- MAPK1 (mitogen-activated protein kinase 1)
- MAPK14 (mitogen-activated protein kinase 14)
- MAPK3 (mitogen-activated protein kinase 3)
- MAPK9 (mitogen-activated protein kinase 9)
- NFATC2 (nuclear factor of activated T cells 2)
- NFKBIA (NFKB inhibitor alpha)
- PAK1 (p21 (RAC1) activated kinase 1)
- PAX5 (paired box 5)
- PDPK1 (3-phosphoinositide dependent protein kinase 1)
- PIK3AP1 (phosphoinositide-3-kinase adaptor protein 1)
- PLCG2 (phospholipase C gamma 2)
- PRKCB (protein kinase C beta)
- PTPN6 (protein tyrosine phosphatase non-receptor type 6)
- RAC1 (Rac family small GTPase 1)
- RAF1 (Raf-1 proto-oncogene, serine/threonine kinase)
- RAG1 (recombination activating 1)
- RAG2 (recombination activating 2)
- RASGRP3 (RAS guanyl releasing protein 3)
- SOS1 (SOS Ras/Rac guanine nucleotide exchange factor 1)
- STAT5A (signal transducer and activator of transcription 5A)
- STAT6 (signal transducer and activator of transcription 6)
- SYK (spleen associated tyrosine kinase)
- TRAF6 (TNF receptor associated factor 6)
- VAV1 (vav guanine nucleotide exchange factor 1)
